GO term: pons development
Species: Gallus gallus
Database: Gene Ontology annotations
Description: The process whose specific outcome is the progression of the pons over time, from its formation to the mature structure. The pons lies above the medulla and next to the cerebellum. The pons conveys information about movement from the cerebral hemisphere to the cerebellum.
Identifier: GO:0021548
Parent terms: is a animal gross anatomical part developmental process; part of metencephalon development
Child terms with annotated genes: abducens nucleus development (1); vestibular nucleus development (1); facial nucleus development (1)
Aspect: biological process
Evidence codes: IEA electronic annotation

Genes annotated directly (1):
- UQCRQ (ubiquinol-cytochrome c reductase complex III subunit VII): involved in, IEA

Further genes annotated to more specific terms (2):
ATF2, KCNE1
